TRMT1
Homo sapiens, Enrichr library Enrichr Submissions TF-Gene Coocurrence

Set type: genes that most often occur with a transcription factor in gene lists submitted by users
Resource: http://amp.pharm.mssm.edu/Enrichr

Genes (299):
ABCE1, ACTB, ACTG1, ADRM1, AHCY, AIMP2, ALDOA, APEX1, APRT, ARHGDIA, ASNS, ATAD3A, ATIC, ATP5F1D, AURKB, BHLHE40, BOP1, BRIX1, BYSL, C1QBP, CAD, CALR, CCDC86, CCND1, CCT2,
CCT3, CCT7, CDC37, CDK4, CDKN1A, CDT1, CELSR1, CISD2, CLUH, CSTB, CTDSP2, CTPS1, DCTPP1, DDIT4, DDOST, DDR2, DDX18, DDX21, DDX39A, DDX56, DHX15, DHX30, DKC1, DNMT1, DNPEP,
DPH2, DPP7, DUS3L, EBNA1BP2, EEF1D, EEF2, EGR1, EIF3B, EIF3D, EIF3G, EIF4A1, EIF4EBP1, EIF4G1, EIF5A, EIF6, EMG1, ENO1, EPRS1, EXOSC5, FANCA, FARSA, FASN, FASTKD4, FBL, FKBP4,
FLNA, FLNB, FSCN1, FTSJ3, GAPDH, GART, GDF15, GEMIN5, GNL2, GNL3, GPATCH4, GPI, GRWD1, GTPBP4, HEATR1, HMGA1, HMOX1, HNRNPA1, HNRNPAB, HOOK1, HOOK2, HSP90AA1, HSP90AB1, HSPA8, HSPA9,
HSPB1, HSPD1, HSPE1, HSPH1, IARS1, IER2, IFRD2, ILF3, IMP4, IMPDH2, IPO4, IPO5, ISYNA1, ITM2C, JUNB, KAT2A, KHSRP, KRI1, LGALS1, LONP1, LRIG1, LSM4, LSM7, LYAR, MARS1,
MCM2, MCM3, MCM5, MCM7, METTL1, MIF, MLF2, MRPL12, MRPL4, MRPL41, MRPS12, MRPS2, MRPS34, MRPS7, MRTO4, MSH6, MT2A, MTHFD1, MTHFD1L, MTHFD2, MYBBP1A, MYC, NAPSA, NAT10, NCLN,
NCOA3, NHP2, NIP7, NLE1, NME1, NOB1, NOC2L, NOC4L, NOL6, NOLC1, NOP14, NOP16, NOP2, NOP53, NOP56, NOP58, NPM1, NPM3, NSUN2, NUCLEOLIN, ODC1, PA2G4, PABPC1, PAICS, PAK1IP1,
PARP1, PDCD11, PDLIM7, PDPK1, PES1, PFAS, PGLS, PHB1, PHB2, PHGDH, PITRM1, PKM, PKN1, PNO1, POLD1, POLR1B, POLR1C, POLR1G, POLRMT, PPAN, PPIF, PPRC1, PRKCSH, PRMT1, PRMT5,
PRNP, PSAT1, PTBP1, PTP4A3, PUF60, PUS1, PUS7, PXDN, QTRT1, RACK1, RAN, RANBP1, RANGAP1, RCC1, RCC2, RNF126, RPF2, RPL10A, RPL12, RPL13, RPL13A, RPL14, RPL18, RPL18A, RPL28,
RPL29, RPL3, RPL35, RPL36, RPL8, RPLP0, RPLP2, RPS11, RPS14, RPS15, RPS18, RPS19, RPS2, RPS21, RPS24, RPS28, RPS3, RPS5, RPS6, RPSA, RRM2, RRP1, RRP12, RRP1B, RRP9,
RRS1, RSL1D1, RUVBL1, RUVBL2, SERBP1, SHMT2, SLC19A1, SLC20A1, SLC29A1, SLC3A2, SLC7A5, SMARCA4, SNRNP70, SNRPB, SQSTM1, SRM, SRRT, SRSF7, STIP1, SYNCRIP, TBL3, TCOF1, TFRC, THOP1, TIMM10,
TIMM13, TIMM44, TNPO2, TOMM40, TRAF3, TRAP1, TRIM28, TRMT61A, TSR1, TUBB, TWNK, TXNIP, UTP14A, UTP4, VARS1, WDR12, WDR18, WDR4, WDR43, WDR46, WDR74, YARS1, YBX3, ZYX
